# regulation of mitotic spindle organization

Organism: Bos taurus
Source: Gene Ontology annotations
Aspect: biological process
Evidence codes: IBA biological aspect of ancestor; IEA electronic annotation; ISS sequence or structural similarity

Any process that modulates the rate, frequency or extent of the assembly, arrangement of constituent parts, or disassembly of the microtubule spindle during a mitotic cell cycle.

Genes annotated directly (8):
- NUP62 (nucleoporin 62): involved in, IEA
- GNAI1 (G protein subunit alpha i1): involved in, IEA; ISS
- FSD1 (fibronectin type III and SPRY domain containing 1): involved in, IBA
- PSRC1 (proline and serine rich coiled-coil 1): involved in, ISS
- RAE1 (ribonucleic acid export 1): involved in, ISS; IEA
- ANKRD53 (ankyrin repeat domain 53): involved in, IBA; IEA
- TPX2 (TPX2 microtubule nucleation factor): involved in, IEA
- DYNC1H1 (dynein cytoplasmic 1 heavy chain 1): involved in, IEA

Further genes annotated to more specific terms (13):
CHMP4C, CHMP1B, CHMP5, DRG1, PLK1, CHMP3, HSPA1A, CCSAP, EML3, VPS4B, CHMP6, CHMP4A, TPR

Identifier: GO:0060236
Synonyms: regulation of mitotic spindle organisation
Parent terms: is a regulation of spindle organization
Regulates: regulates mitotic spindle organization
Child terms with annotated genes: regulation of mitotic spindle assembly (13)
